Organism: Homo sapiens
Source: Enrichr library BioPlex 2017
Set type: proteins that physically interact with the named protein or belong to its complex
Resource: http://bioplex.hms.harvard.edu/

Genes (42):
RSBN1L, GLYR1, SETD1A, ZNF512, ZNF629, RRP8, PDCD11, GNB4, DDX51, ZRANB2, ZC3H18, RPL18A, USP7, CDK11B, ZNF317, RPL36AL, NUFIP1, EEPD1, SETD2, H1-6, AFF4, RBMX2, UBTF, NOL6, BBX,
CDC27, DDX52, EAF1, DHX37, SPTBN4, CEBPZ, LOC100507290, WDR46, CXXC1, TRIM71, TEX10, CDC16, TDP2, RPL26L1, RBM34, PNN, MACROH2A2

Gene list: RSBN1
